Gene list: Philadelphia-negative chronic myeloid leukemia
Species: Homo sapiens
Database: Enrichr library Rare Diseases GeneRIF ARCHS4 Predictions
Set type: genes associated with a disease
Resource: https://www.ncbi.nlm.nih.gov/gene/about-generif

Genes (200):
CMTR1, HIVEP2, TIMP2, PTX3, MCL1, ACTR3, ADCY7, ANXA6, CD248, SLC2A6, ACSL1, MAN2B1, TRANK1, TNS1, CEBPB, SQOR, IGF2R, C1R, STAT5B, TFE3, PTPRJ, TLR4, FBLN2, RHOQ, IFIT3,
ATP10A, FGL2, BCL3, AKAP13, PIK3R5, GPR132, CD40, IL1RN, PALM2AKAP2, TLR8, IL10, PFKFB3, DRAM1, RIC1, DOCK2, GBP1, SPSB1, SOCS3, STX11, IL1B, IL6, MXRA8, NLRC5, TRAF1, HELZ2,
ANO6, DENND5A, NIBAN1, IL10RA, GBP2, SAMHD1, G0S2, TLN1, STAT5A, NEK7, RIPK1, PTPRC, CXCL3, TRIP12, SIGLEC1, MSC, GRAMD1A, IFIH1, DDR2, RASL11A, PLEKHM2, SMCHD1, MBNL1, MDFIC, ICAM1,
LAMA2, TRIP10, PTPN1, ZNFX1, CTSS, ADORA2A, TBC1D2B, COL6A1, COL6A2, CD4, ACTR2, TRIM25, CD274, HCK, BACH1, RIGI, ELF4, TICAM1, NID1, NIPAL4, WIPF1, PICALM, CASP5, NFKB2, IL27,
TNFAIP2, ELL, TLR2, TEP1, KLF13, EMILIN2, RELB, SOD2, APOL6, DHX58, LILRB2, ARHGEF2, AHNAK, SUN2, MGAT1, MMP19, ADAMTS2, TRAPPC10, ADGRA2, FOSL2, CCL3L3, CYTH1, SLFN5, NFKB1, RNF213,
MOB3C, SERPINB2, STAT6, N4BP1, JAK1, LCP2, ETS1, LACTB, RFTN1, DOCK11, AMPD3, CCDC80, LRP1, TNFAIP8, DDX60L, ADM, ADPRH, PTGS2, SAMD9, PCNX1, NCF2, ZNRF2, TAP1, CCRL2, PLAUR,
ZC3H12A, SNX9, RAPGEF1, EHD1, PPP1R18, HEG1, OASL, MX2, GVINP1, IL15RA, SLAMF7, MAPKAPK2, OGFRL1, APOL3, GPR84, USP12, GNS, ISY1-RAB43, SOCS1, PARP14, DSE, TNIP1, EHBP1L1, IER3, AC013264.1,
RNF19B, ANTXR2, LYN, KDM7A, ACOD1, NOTCH2, PIK3AP1, MSN, RASA3, CMPK2, COL15A1, MBD2, PLEKHO1, MYH9, ARHGAP31, DOCK8, MYO9B, SBNO2, ARHGEF11, TNFRSF1B, SYNE3, ARAP1, PML, CCR5, LRRC32
